GO term: phosphatidylethanolamine binding
Species: Candida albicans SC5314
Database: Gene Ontology annotations
Description: Binding to a phosphatidylethanolamine, a class of glycerophospholipids in which a phosphatidyl group is esterified to the hydroxyl group of ethanolamine.
Identifier: GO:0008429
Parent terms: is a phospholipid binding
Aspect: molecular function
Evidence codes: IBA biological aspect of ancestor

Genes annotated directly (1):
- AUT7 (ubiquitin-like protein): enables, IBA
